Organism: Rattus norvegicus
Source: miEAA, miRWalk Pathways mature

microRNAs (10):
rno-miR-30c-5p, rno-miR-30d-5p, rno-miR-384-5p, rno-miR-494-3p, rno-miR-21-5p, rno-miR-30b-5p, rno-miR-30a-5p, rno-miR-208a-3p, rno-miR-132-3p, rno-miR-30e-5p

microRNA set: P00059 p53 pathway
